# IgE binding

Organism: Bos taurus
Source: Gene Ontology annotations
Aspect: molecular function
Evidence codes: IEA electronic annotation

Binding to an immunoglobulin of the IgE isotype.

Genes annotated directly (1):
- FCER1G (Fc epsilon receptor Ig): contributes to, IEA

Identifier: GO:0019863
Parent terms: is a immunoglobulin binding
